Organism: Homo sapiens
Source: miEAA, GO Annotations mature

microRNAs (10):
- hsa-let-7f-5p
- hsa-let-7g-5p
- hsa-miR-15b-5p
- hsa-miR-17-5p
- hsa-miR-18a-5p
- hsa-miR-20a-5p
- hsa-miR-29b-3p
- hsa-miR-342-5p
- hsa-miR-498-5p
- hsa-miR-564

microRNA set: negative regulation of transforming growth factor beta receptor signaling pathway (GO:0030512)
